# ACUCCAU

Organism: Rattus norvegicus
Source: miEAA, miRBase Seed family mature

microRNAs (1):
rno-miR-880-3p
